Relations of Homo sapiens FLNB-AS1 in curated interaction databases, through Pathway Commons

FLNB-AS1 interacts with TRIM25 (BioGRID) [PMID 29117863].